Organism: Rattus norvegicus
Source: miEAA, GO Annotations indirect mature

microRNAs (5):
rno-miR-21-5p, rno-miR-146a-5p, rno-miR-9a-5p, rno-miR-450a-5p, rno-miR-29a-3p

microRNA set: actinin binding (GO:0042805)
